Disease: X-linked nonsyndromic deafness
Species: Mus musculus
Database: Alliance of Genome Resources disease annotations
Description: A nonsyndromic deafness characterized by an X-linked inheritance mode.
Identifier: DOID:0050566
Synonyms: X-linked deafness
Parent terms: is a nonsyndromic deafness; is a X-linked monogenic disease; is a sensorineural hearing loss
Child terms with annotated genes: X-linked deafness 4 (1); X-linked deafness 2 (1); X-linked deafness 7 (1); X-linked deafness 1 (3); X-linked deafness 6 (1); X-linked deafness 5 (1)
Evidence codes: IEA electronic annotation

Associated genes (2):
- Prpsap1 (phosphoribosyl pyrophosphate synthetase-associated protein 1): implicated via orthology, IEA based on PRS1 (Sce)
- Prpsap2 (phosphoribosyl pyrophosphate synthetase-associated protein 2): implicated via orthology, IEA based on PRS1 (Sce)

Further genes annotated to more specific terms (8):
- Aifm1 (apoptosis-inducing factor, mitochondrion-associated 1)
- Pou3f4 (POU domain, class 3, transcription factor 4)
- Smpx (small muscle protein, X-linked)
- Col4a6 (collagen, type IV, alpha 6)
- Prps1l3 (phosphoribosyl pyrophosphate synthetase 1-like 3)
- Prps1l1 (phosphoribosyl pyrophosphate synthetase 1-like 1)
- Prps1 (phosphoribosyl pyrophosphate synthetase 1)
- Gprasp2 (G protein-coupled receptor associated sorting protein 2)
